LCMT1 (Homo sapiens): relations recorded in curated interaction databases

LCMT1 interacts with ADSL (BioGRID) [PMID 35831314]; BCAR1 (BioGRID) [PMID 33001583]; BRCA1 (BioGRID) [PMID 22990118]; CASP3 (BioGRID) [PMID 26344197]; CCNF (BioGRID) [PMID 36114006]; CFTR (IntAct) [PMID 35156780]; CMPK1 (BioGRID) [PMID 35831314]; CUL3 (BioGRID) [PMID 35563538]; DND1 (BioGRID) [PMID 33961781]; EIF1AX (BioGRID) [PMID 26186194]; EIF4H (BioGRID) [PMID 35831314]; FXR2 (IntAct/BioGRID/HPRD) [PMID 16189514]; HNF4A (BIND) [PMID 14988562]; ME1 (BioGRID) [PMID 35831314]; NECAP1 (BioGRID) [PMID 26344197]; PPP2CA (IntAct/BioGRID) [PMID 22167190, 26186194, 28514442]; PPP2CB (HPRD) [PMID 10600115]; PPP4C (IntAct/BioGRID) [PMID 26186194, 28514442]; PPP4R2 (IntAct/BioGRID) [PMID 26186194, 28514442]; RRM1 (BioGRID) [PMID 35831314]; TAB1 (IntAct/BioGRID) [PMID 21900206]; TANGO2 (BioGRID) [PMID 26344197]; TGDS (BioGRID) [PMID 33961781]; TRIM28 (BioGRID) [PMID 29955894]; TRIM67 (BioGRID) [PMID 36215168].
LCMT1 interacts with VPS37C (BioGRID) [PMID 33961781]; ZRANB1 (BioGRID) [PMID 35944360].